# Sphingosine 1-phosphate CTD 00002508

Organism: Homo sapiens
Source: Enrichr library DSigDB
Set type: genes related to a drug: targets, kinase assay hits, perturbation signatures and literature links
Resource: http://tanlab.ucdenver.edu/DSigDB/DSigDBv1.0/

Genes (25):
- AKT1 (AKT serine/threonine kinase 1)
- CREB1 (cAMP responsive element binding protein 1)
- CXCL8 (C-X-C motif chemokine ligand 8)
- CXCR1 (C-X-C motif chemokine receptor 1)
- CYP17A1 (cytochrome P450 family 17 subfamily A member 1)
- GNAI1 (G protein subunit alpha i1)
- HGF (hepatocyte growth factor)
- IGF1 (insulin like growth factor 1)
- KDR (kinase insert domain receptor)
- LAMA3 (laminin subunit alpha 3)
- LAMB3 (laminin subunit beta 3)
- LAMC2 (laminin subunit gamma 2)
- MAPK1 (mitogen-activated protein kinase 1)
- MAPK3 (mitogen-activated protein kinase 3)
- NRP1 (neuropilin 1)
- NRP2 (neuropilin 2)
- PTGS2 (prostaglandin-endoperoxide synthase 2)
- RGS12 (regulator of G protein signaling 12)
- S1PR1 (sphingosine-1-phosphate receptor 1)
- S1PR2 (sphingosine-1-phosphate receptor 2)
- S1PR3 (sphingosine-1-phosphate receptor 3)
- SMPD2 (sphingomyelin phosphodiesterase 2)
- SPHK1 (sphingosine kinase 1)
- TNF (tumor necrosis factor)
- VCAM1 (vascular cell adhesion molecule 1)
